Organism: Homo sapiens
Source: Harmonizome dataset BioGPS Human Cell Type and Tissue Gene Expression Profiles
Set type: cell type or tissue
Association: gene-cell type or tissue associations by differential expression of gene across cell types and tissues
Measurement: gene expression by microarray

High expression (769):
FGG, CYP3A7, F13B, UGT2B4, SERPINA7, APOB, PAH, ADH6, GC, TM4SF4, ACADSB, ITIH2, SLCO1B3, PALMD, ARG1, CFHR2, SOAT2, LIPC, APOH, F7, FGB, AFP, LECT2, SLCO1B1, ADH1A,
FGA, CPB2, KLKB1, APOA2, PROS1, C5, CP, HAL, GDF5, GLUD2, ANGPTL3, SLC2A2, TDO2, OTC, SNX12, NR1H4, FGL1, DUSP9, ELOVL2, PANK1, UNC93A, ATP7B, CPOX, KNG1, CFI,
YOD1, ACSL4, SLC38A4, CPS1, SLC17A2, C9orf152, ATG2B, PHYH, SEMA4G, OVGP1, RBP4, GAS2, CHRND, CLDN1, GFM2, LRRTM3, GLUD1, ALB, SAMD4B, ABCD3, CDO1, AMDHD1, DRD5, SPP2, ACVR2A,
ABCA1, SERPINA1, F5, ASB12, ASCL4, MAN1A1, KIR2DL2, ZFHX2, A1CF, RIDA, OR2T11, RNASE4, PKD1L1, APOM, WWP1, GTF2A1, SC5D, CLEC1B, DPYD, NIPSNAP1, AHSG, CERS2, VCAM1, CYP51A1, MT1G,
NHLH1, CRYZ, ZNF558, GYS2, IL1RAP, EHHADH, ZSCAN4, COL2A1, KCNQ3, SGMS1, PRDX3, HMGCS1, HMGCR, PEG10, PLG, AGT, LACRT, MT1E, RNF128, PDIA5, SLC30A1, MSMO1, PBLD, PGRMC2, AFM,
MST1, MYH7B, FMO5, ABCC2, CCRL2, TRIM10, MYBPC3, LBP, HBZ, CYP19A1, ANG, SLC27A2, HRG, GYPB, GYPA, ARSL, SERPINA10, APOA1, SERPINA11, XPO7, SERPINC1, BCHE, SERPIND1, C4BPB, ATF5,
ASGR2, FST, PDZK1, F2, PON1, HBE1, IGFBP1, ITIH3, ITIH1, MST1L, F9, MTTP, A1BG, COLEC11, C8B, HSD17B2, SERPINA4, FLRT3, FMO1, ORM1, GPC3, APOC2, APOC3, SULT1E1, HABP2,
MBL2, SERPINA6, UGT2B28, HPR, AKR1D1, AMBP, ABCB6, AADAC, MAT1A, C8A, IGSF1, SAA4, CFHR4, SPTA1, CPN1, C2orf72, VTN, F12, HAO1, RHCE, MASP2, NRL, AGTR1, HPX, AGXT,
ERMAP, HMBS, GJB1, AK4, NYNRIN, HAMP, SLC5A5, SKA1, ATG4A, AFF4, KLF3, ZNF416, MT1F, LGR4, GLS2, PAX2, CFB, HOXA13, SELENOP, MT1H, HEMGN, ALDH1L2, CPNE8, NKAPD1, GATA5,
GCLC, MGST2, ANKRD35, A2M, UBE2H, EPB41, SCD, CNGA1, SLC39A14, C2, OR5L2, H19, BNIP3L, TSPO2, LGI2, ZNF507, TRAK2, MMUT, GATM, CA14, DCUN1D1, CIRSR, PDE7B, PECR, ART5,
DHCR7, TSPAN6, DNAH1, ERLIN1, ALDH8A1, SLC35D1, CD36, HACD2, HP, ADH5, GAPVD1, SCP2, SLC25A13, HGF, HSD17B11, TMEM63B, TRIM58, NPC1L1, LRRTM1, CIDEB, FECH, ABCG5, HSD17B4, SCML1, SLC4A1,
EPOR, GLDC, EIF2AK1, ADGRG6, STEAP1, SMARCA1, ASPN, FETUB, SERPINF2, NCOA4, ABCB10, CYP3A5, CYP3A4, CDC27, RHD, TLCD4, ALDH4A1, HPD, UROD, CYP4A22, EPB42, BHMT, SLC2A9, FTCD, FABP1,
GYPE, OSBP2, TAL1, HPN, DPYS, SLC7A9, CYP4F3, CPA1, HBBP1, PPOX, CRHBP, HYAL1, SLC38A3, BHMT2, TM4SF5, PROC, PRODH2, XK, SLC25A37, STRADB, NAT8, CYP4A11, ABCC6, AHSP, TFR2,
ALAS2, SLC13A5, MINPP1, CLPS, TMCC2, LIMS3, CACNA1S, KMO, ANK1, GCLM, LCAT, BPGM, ASGR1, TMEM176A, PHKA2, ICAM4, NID1, HTR1B, ALDOB, ASS1, PRDX2, GGCX, NRAS, RDX, ALDH6A1,
RCL1, DCAF12, C6, SELENBP1, GYPC, SLC22A7, MIMS2, GTPBP2, HROB, SLC22A9, BLVRB, ALAD, EXO1, CYP2J2, CCDC68, ADD2, TF, TGM5, LARP4, HAAO, CASP3, TFRC, ACSL1, PCSK6, HGD,
MT1M, OR2T10, ZNF436, PON3, CROT, TMEM14B, PEG3, DAAM1, PCGF5, LYRM1, ST13, LPIN2, NUDT4, GGH, MARCHF8, CYP2D6, AKR1C2, F11, BDH1, MPDU1, BMP2K, ECI2, PON2, FZD5, IDI1,
ADTRP, KIAA0509, AKR1C1, CHST2, HOXD8, SNCA, NEDD4, NPHS2, STEAP3, ADIPOR1, FAXDC2, APOC1, ERI1, CNTFR, AGO2, AGXT2, RPP14, PPBP, HIC2, RDH16, HGFAC, CTRB2, HBQ1, PIP5K1B, G6PC1,
REG1CP, XPNPEP2, SLC22A4, FCN3, GBA3, HMGCS2, KEL, HMGA2, CELA3A, SLCO2B1, RHAG, MEP1A, CPA2, GLYAT, HIBCH, MAP2K3, MARCHF5, TSPAN32, ST6GAL1, ACOX2, MBL1P, PDCD10, UBAC1, MTFR1, GLRX5,
FBXO7, TMEM176B, SUCLG2, ELOVL6, MPP1, TST, ZCCHC9, PC, HAO2, ALDH1A1, RPS6KA3, HOXC8, EBP, CYB5A, MT1X, TMEM86B, C6orf120, MT1HL1, LEPR, MCC, TRAPPC1, AIG1, MUC8, GK, GMNN,
CYP3A43, SIGMAR1, DGAT2, FLRT1, DERA, TFDP1, GSTA1, RGN, RBM38, FTL, SLC6A12, DNAL1, RMND5A, CAT, PTP4A1, TM7SF2, OR2AT4, USP12, ACAA1, TMBIM6, FOXA2, CLIC2, EDA2R, PGLYRP2, TRIM24,
ZNF451, DHCR24, HNMT, PCDHB12, XRCC3, DNASE1L3, MOV10, DCAF11, ACSL6, IVL, SHMT1, HDGF, PRSS1, COL5A2, SPINK1, SLC3A1, DLK1, NFE2, KLF1, AMMECR1, LYVE1, DIO1, INHBE, SLC43A1, PF4,
REG1A, CETP, HMGB3P1, HBD, LRRC17, E2F8, CCR5, TTC7A, SPTB, SMC1A, ALDH7A1, LPCAT3, HSDL2, HOXA6, GAL3ST1, SLC2A1, GALT, ELP1, MOSPD1, TAB3, FOLR2, NUSAP1, RNF5, DHRS7, ACSM3,
ISCA1, UGT2A3, LMO2, WEE1, CLEC4M, C3, IQGAP2, FAH, EIF3J, PZP, ENTPD5, GSTO1, CTSE, PANK3, WSCD1, LYL1, LDAH, OR51S1, MGST1, ADAMTS13, SCUBE3, SEC23IP, MYO1B, ARMCX5, H1-0,
GFM1, DAGLA, TFPI, BEND3, CHORDC1, SLC35D2, SLC25A21, ACVR2B, PTGR1, MACO1, PKLR, ISOC1, TMED5, RFFL, SLC40A1, CREB3L3, GSTA3, GOLPH3, MELTF, GNG5, CCNE2, WDR26, NREP, FXYD2, STOM,
CLOCK, RDH11, KHK, C1QTNF6, ENPP1, RREB1, H1-1, EOMES, PEAK1, AMT, RHO, RMDN3, ASL, APCS, UBE2O, PROZ, GPHN, ASPM, LRP5, KRT1, KIF15, SORD, DDC, PRSS2, C4BPA,
RRM2, SH2D2A, FAM114A2, H2BC7, CTRC, PIPOX, MYL4, CDC7, DENND4A, CARD18, MKRN1, GSR, STAU1, PYGL, CROCCP2, PPIP5K2, SERPINA3, PPP1R3C, TFDP3, BMP10, PICALM, USP15, SPATS2L, PRDM12, IGSF11,
TMPO, DNAJC9, HSPE1, YTHDF3, ZFAT, CFH, RB1, SHE, SETD1B, HSD17B12, YIPF6, PRDM14, NPRL3, RXRA, HJV, KAT2B, SQLE, PLS1, FGFR4, ARFIP1, MTARC2, ART4, RNF14, EML4, DHRS1,
CEBPA, PLEKHG6, OAT, CD302, GCDH, LOC343052, GAMT, ETFB, IGFALS, MIB1, TUBB1, MAIP1, CYP26A1, GLO1, ROBO1, RAP2C, UGDH, DLGAP5, RNF10, TMEM97, CPB1, ATP13A3, IGFBP3, KANK1, ADGRB1,
VNN3P, ATAD2, TANK, SMAD4, CCNA2, NARF, PLA2G7, MET, OR2F1, ZNF579, SNTB1, MESP1, HMGCL, BPHL, KDM6A, TAF5L, KDR, TMED7, ABCC4, SKP2, NDC80, NRP1, CBS, PLEK2, NME4,
RGS7BP, RBM7, HMGB2, AURKA, LXN, NR1H3, DECR2, PRAMEF10, MIP, RPA3, TOP2A, DHFR, RELN, CMAS, TFB2M, EIF5, SLC17A9, CFL1P1, SCYL1, UGT2B10, ANO7, ABO, UROS, LPA, APOE,
MRRF, EPHX1, TTR, FUBP3, LSS, CLINT1, XBP1, CYP4F2, ACAA2, CCDC47, CELA3B, ERCC4, ETFA, H2AX, LBR, GRHPR, PCBD1, SMC4, BTD

Low expression (361):
ZNF580, UBXN1, RXRB, GABRA4, EPB41L4A-AS1, TBCB, PKM, ALDOA, MAP7D1, PIKFYVE, HGS, PFKP, TRAFD1, SCRIB, CCDC51, PACS2, CAMK2G, ADAM17, MGRN1, DDX24, MAP3K5, ISG15, PTP4A3, KLC1, TRAPPC12,
TENT4A, BLCAP, CUEDC2, DDIT4, ECSIT, DUSP22, IFI35, PFDN6, SLC15A4, RPS15, PITRM1, CHD3, GML, IFI6, CLTB, DTX2, YARS1, RRAGC, SNTB2, VGLL4, BCKDHA, CD81, TLE5, DCTN2, NAA40,
AMPD2, ARFGAP2, DPYSL3, PRICKLE3, PLEKHB2, ADGRG1, NDRG3, STX10, ZER1, DPF2, SH3BGRL3, SAFB2, TMEM147, FHIP2B, CASC3, CAMLG, CARS1, BATF3, BICD1, CNOT3, NPEPPS, SEMA4F, EIF1, TMEM94, AHSA1,
PPP1R11, KAT5, TSC22D3, GPR137B, FBXW12, LYZL6, PANK4, ABR, METTL25B, AIP, HDDC2, STARD5, SGF29, PFKFB3, VPS4A, CLSTN1, TPCN1, GABPB1-IT1, PPIP5K1, ENTPD6, RAB36, TRMT1, SPG21, GAK, MZT2A,
HARS2, PRPF31, LRRFIP1, CD244, CDC37, GCN1, SSH1, PPDPF, KIFC3, SAFB, RHBDF2, SOS1, PHPT1, TOR1AIP1, FAM131A, TRAK1, NDUFS6, FLOT1, SLC6A3, CYP2F1, CCNJL, C19orf73, ZFR2, LDAF1, ARHGDIA,
OR7E47P, CNNM4, CALML5, CYTH2, LOC647070, FIBP, YY1AP1, NCOR2, BBLN, MUC1, COL7A1, PPP1R2, ZNF106, FBXL8, OGFOD1, CAPZB, ARPC4, KDM6B, PPP1R14D, MTCH1, MAML1, DHX30, RAC1, PIN1, PIGT,
CAP1, TRAIP, TMSB10, CCNI, PITPNA, G6PC2, GJB5, BTG4, MANBA, MPRIP, PDXK, FOXB1, ATP6V1E1, RFTN1, PHF1, MREG, ARL6IP4, MRPL41, CCN5, LIN7B, DRAP1, RABGAP1, ENTPD4, IRAK1, NDUFB2,
FBXW4, GSTM5, TSC22D4, DKKL1, CAMK1D, HECA, C8orf33, TMEM165, ANAPC15, NEK11, PEF1, CLDN6, AACS, SELENOW, G6PC3, NPLOC4, MLC1, E4F1, TRIM8, DIO3, CYP21A2, MPHOSPH6, BAIAP3, THUMPD2, ZNF32,
LRPAP1, ADPGK, RNH1, PRRC2A, COG5, FKBP5, DGKD, DGKQ, FNBP1, EMD, NCBP2, CLPP, ARF5, STIP1, RXRG, LGALS3, NDUFA7, UBA1, HLA-E, TESK1, IFT27, ZNF74, EPN2, WARS1, CYP11B2,
CCIN, IDH3G, CTDNEP1, DDX27, SIRT7, PCDHB6, SUPT5H, ITPR3, URM1, ZMYM2, HCN4, CTSV, HLA-F, FAM168B, CDS2, TM6SF1, DEGS1, TRAPPC2L, LOC155060, TTC23, IFITM1, TUBA1A, MTNAP1, DDX42, ADGRL3,
DUSP7, RBM5, PRKCH, ITGB1BP1, MAP3K6, GPA33, GGA1, POU3F3, ZNF721, HYAL2, IDS, ARPC5L, NR5A1, MAP4, EHMT2, ZC4H2, SOD3, EDC4, AKT1, KLF6, AOAH, TGM1, FGGY, ZNF432, HSD11B1,
MFNG, NKAIN1, THRB, CCSER2, MZT2B, ADA2, SRPK2, CBLB, MOCS3, ARPC2, TAP1, RPS10, IFIT5, IGKV3-20, BCL2L10, RING1, AP2A2, KIAA1654, ABCF2, BMERB1, PGAM1, PRPF6, RALA, ANXA11, BTBD6,
PBXIP1, CHCHD5, ZNF446, WDR74, EMC8, CSAD, CEP68, LGALS1, MICAL1, ASCL2, NAIP, CATSPERB, CABIN1, SLC25A36, GJA9, DCTN1, CTC1, ANKLE2, NSG1, TLE3, POMZP3, VPS35L, ARAP1, APBA3, MDC1,
TGFA, KDM8, AQP2, EMC9, TMEM231, OSER1, RBM12B-AS1, PSMD4, BLTP2, SIRPG, S1PR2, MARS1, TMPRSS5, CACNA1H, LDLRAP1, HSF2BP, MTA1, GORASP1, CH25H, ACTG1, SLC26A6, WHRN, TIMP4, THEMIS2, ZNF821,
SERPINB9, HLA-G, COPRS, ADARB1, TMEM132A, FBXO21, IKBKG, TRPC1, NPHP4, FXR2, NHEJ1

Set: Fetalliver
